Organism: Rattus norvegicus
Source: Reactome, Enrichment Map gene sets
Note: members projected from human orthologs

Genes (109):
Rpl5, Rpl23al1, Rps26, Rpl27al3, Rpl22l1, Rpl14, Eif3c, Eif3a, Eif3g, Rpl38, AABR07029195.1, Rps3a, Rpl15, Rps27, Eif3h, Rpl17, Rpl24, Rps15, Rpl37, Rpl7, Rpl10a, Rps29, Rps4x, LOC100910714, Eif3d,
Rps10, Rps8, Rps15a, Rpl22, Rpl36a, Rplp0, Rps9, Rpl28, Rps2, Rpl12l2, Rpl4, Eif1a, Rps14, Rpl13, Rps17, Rpl3, Rps12l8, Rps21, LOC134480579, Rpl13a, Eif3b, LOC120097744, Rpl6, Rpl12-ps2, Rps19,
Rpl7a, Rps5, Rpl32, Eif3e, Rps4x-ps13, Rps26-ps13, Rps24, Rpl8, Rpsa, Eif3m, Rps23, Rps27a, Rpl36l3, Rpl39, Rpl11, Rps11, Rps3, Rps27l, LOC120093247, Eif3j, Rps6, Rps16, Rpl26, Ubbl1, Rps20,
ENSRNOG00000068086, Rpl27, Rpl9, Rpl10, Rpl10l, Rps13, Rps18, Rpl27a, Eif3k, Rplp2, Rpl9l2, Rpl29, Rpl19, Rpl12, Rpl35al8, Eif3i, Rps25, Rpl30, Rps7, Rpl3l, Fau, Rpl23, Rpl31, Rpl18, Rpl35,
Rps28, Rplp1, Rpl34, Rpl36al1, Eif3f, Rpl18a, Eif3l, AABR07060610.1, Rpl39l1

Pathway: Formation of a pool of free 40S subunits
Identifier: R-RNO-72689.1
